Organism: Homo sapiens
Source: Enrichr library Rare Diseases GeneRIF Gene Lists
Set type: genes associated with a disease
Resource: https://www.ncbi.nlm.nih.gov/gene/about-generif

Genes (78):
CD40LG, TEK, FCGR2A, CARTPT, TLR4, C5, PARP1, CPB2, DGKD, KLF1, HMOX1, CD55, IFNGR1, MMACHC, CFI, C3, THBD, F2, F5, IL2RA, F3, ITGB3, DGKE, FGFBP1, CXCL12,
CLU, CFHR2, LCN2, CD59, AGTR1, ITGA2, MAPK14, IL1B, CFH, TIMP2, C4BPA, NLRP3, CFHR1, IGFBP7, PTX3, CXCL8, ADAMTS13, CFHR3, SERPINE1, INF2, CD22, MAPT, PLD1, EDN1, MTHFR,
SELP, CD46, ACKR3, TAF1, KARS1, CFB, CFHR5, CRP, CFHR4, F13A1, VWF, GP1BA, TLR2, CXCR4, ANGPT1, TLR9, EGFR, A4GALT, AGT, TRPC3, CX3CL1, TNF, NOS2, ANGPT2, BDKRB2,
PLG, ACE, IL4R

Set: Hemolytic uremic syndrome
